Organism: Mus musculus
Source: Mouse Genome Informatics, Mammalian Phenotype annotations of single-gene genotypes

Genes whose perturbation gives this phenotype (33):
- Aida (axin interactor, dorsalization associated): Aida<tm1.1Scli>/Aida<tm1.1Scli> PMID:29617643
- Akr1b7 (aldo-keto reductase family 1, member B7): Akr1b7<tm1.1Anm>/Akr1b7<tm1.1Anm> PMID:22851578
- C2cd5 (C2 calcium-dependent domain containing 5): C2cd5<Gt(IST12020E4)Tigm>/C2cd5<Gt(IST12020E4)Tigm> PMID:29378832
- Ces1d (carboxylesterase 1D): Ces1d<tm1Reli>/Ces1d<tm1Reli> PMID:20197051
- Ces1g (carboxylesterase 1G): Ces1g<tm1Reli>/Ces1g<tm1Reli> PMID:22806626
- Cmklr2 (chemerin chemokine-like receptor 2): Cmklr2<tm1.1Dgen>/Cmklr2<tm1.1Dgen> PMID:29793502
- Coprs (coordinator of PRMT5, differentiation stimulator): Coprs<tm1.1Efab>/Coprs<tm1.1Efab> PMID:25681392
- Cyp4x1 (cytochrome P450, family 4, subfamily x, polypeptide 1): Cyp4x1<tm1.1Beld>/Cyp4x1<tm1.1Beld> PMID:29227996
- Ehd2 (EH-domain containing 2): Ehd2<tm1.1Cbm>/Ehd2<tm1.1Cbm>
- Esr1 (estrogen receptor 1 (alpha)): Esr1<tm1Ksk>/Esr1<tm1Ksk> PMID:11070086
- Fcor (Foxo1 corepressor): Fcor<tm1Jnak>/Fcor<tm1Jnak> PMID:22510882
- Ffar4 (free fatty acid receptor 4): Ffar4<tm1Gdds>/Ffar4<tm1Gdds> PMID:22343897
- Fgf21 (fibroblast growth factor 21): Fgf21<tm1Emf>/Fgf21<tm1Emf> PMID:19819944; Fgf21<tm1Nit>/Fgf21<tm1Nit> PMID:19589869
- Fgl1 (fibrinogen-like protein 1): Fgl1<tm1Cuko>/Fgl1<tm1Cuko> PMID:23483972
- Hdc (histidine decarboxylase): Hdc<tm1Nagy>/Hdc<tm1Nagy> PMID:12960041
- Lep (leptin): Lep<m1Yst>/Lep<m1Yst> PMID:21151569
- Lepr (leptin receptor): Lepr<db-Nokl>/Lepr<db-Nokl> PMID:34390703; Lepr<db>/Lepr<db> PMID:34390703; Lepr<db>/Lepr<db-Nokl> PMID:34390703
- Mc3r (melanocortin 3 receptor): Mc3r<tm1Lvp>/Mc3r<tm1Lvp> PMID:10973258
- Mrap2 (melanocortin 2 receptor accessory protein 2): Mrap2<tm1.1Maj>/Mrap2<tm1.1Maj> PMID:23869016
- Nos3 (nitric oxide synthase 3, endothelial cell): Nos3<tm2.1Plh>/Nos3<tm2.1Plh> PMID:23291238
- Oma1 (OMA1 zinc metallopeptidase): Oma1<tm1Otin>/Oma1<tm1Otin> PMID:22433842
- Plscr3 (phospholipid scramblase 3): Plscr3<tm1Sims>/Plscr3<tm1Sims> PMID:15328404
- Pnliprp1 (pancreatic lipase related protein 1): Pnliprp1<tm1Smoc>/Pnliprp1<tm1Smoc> PMID:21115337
- Pon3 (paraoxonase 3): Pon3<tm1Dmsh>/Pon3<tm1Dmsh> PMID:25477283
- Ppargc1b (peroxisome proliferative activated receptor, gamma, coactivator 1 beta): Ppargc1b<tm1.1Avp>/Ppargc1b<tm1.1Avp> PMID:17090215
- Prdx3 (peroxiredoxin 3): Prdx3<tm1Hjha>/Prdx3<tm1Hjha> PMID:21902452
- Prkag2 (protein kinase, AMP-activated, gamma 2 non-catalytic subunit): Prkag2<tm1.1Geno>/Prkag2<tm1.1Geno> PMID:27133129
- Saa3 (serum amyloid A 3): Saa3<tm1(KOMP)Vlcg>/Saa3<tm1(KOMP)Vlcg> PMID:25251243
- Serpina3c (serine (or cysteine) peptidase inhibitor, clade A, member 3C): Serpina3c<em1Smoc>/Serpina3c<em1Smoc> PMID:35436587
- Sik2 (salt inducible kinase 2): Sik2<tm1Lex>/Sik2<tm1Lex> PMID:24898145
- Snap25 (synaptosomal-associated protein 25): Snap25<tm1.1Bark>/Snap25<tm1.1Bark> PMID:26195742
- Tbc1d4 (TBC1 domain family, member 4): Tbc1d4<tm1Lex>/Tbc1d4<tm1Lex> PMID:23011063
- Wdr13 (WD repeat domain 13): Wdr13<tm1Kuma>/Wdr13<tm1Kuma> PMID:22715406; Wdr13<tm1Kuma>/Y PMID:22715406

Phenotype: increased white fat cell size
increase in the size of fat cells with light coloration and few mitochondria
Identifier: MP:0009118
Synonyms: increased white adipocyte size; increased white lipocyte size; white adipocyte hypertrophy; white fat cell hypertrophy; white lipocyte hypertrophy
Parent terms: is a increased fat cell size; is a abnormal white fat cell size
